Organism: Homo sapiens
Source: INOH, ConsensusPathDB

Genes (270):
ADCY1 ADCY10 ADCY2 ADCY3 ADCY4 ADCY5 ADCY6 ADCY7 ADCY8 ADCY9 ADORA1 ADORA2A ADORA2B ADORA3 AGT AGTR1 AGTR2 AREG AVP BDNF BMP10 BMP15 BMP2 BMP3 BMP4
BMP5 BMP6 BMP7 BMP8B BTC CALCA CALCB CCK CD40LG CD80 CD86 CGA CGB3 CGB5 CGB7 CGB8 CRH CSF2 CSF3 CSH1 CSH2 CXCL8 CXCR1 CXCR2 DBI
DHH DLL1 DLL3 DLL4 DRD1 DRD2 DRD3 DRD4 DRD5 EDN1 EDN2 EDN3 EGF EPO EREG FASLG FGF1 FGF10 FGF11 FGF13 FGF14 FGF16 FGF17 FGF18 FGF19
FGF2 FGF20 FGF21 FGF22 FGF23 FGF3 FGF4 FGF5 FGF6 FGF7 FGF8 FGF9 FSHB FZD1 FZD10 FZD2 FZD3 FZD4 FZD5 FZD6 FZD7 FZD8 FZD9 GAL GAST
GCG GDF10 GDF11 GDF2 GDF3 GDF5 GDF6 GDF7 GDF9 GDNF GH1 GHRH GIP GNAI1 GNAI2 GNAQ GNAS GNB3 GNB5 GNGT2 GNRH1 GRM1 GRM2 GRM3 GRM4
GRM5 GRM6 GRM7 GRM8 GRP HBEGF HGF IFNA1 IFNA10 IFNA13 IFNA14 IFNA16 IFNA17 IFNA2 IFNA21 IFNA4 IFNA5 IFNA6 IFNA7 IFNA8 IFNB1 IFNG IFNW1 IGF1 IGF2
IHH IL10 IL11 IL12A IL12B IL13 IL15 IL16 IL17A IL18 IL1A IL1B IL3 IL4 IL5 IL6 IL7 IL9 INHA INHBA INHBB INHBC INHBE INS JAG1
JAG2 KITLG KNG1 LEP LHB LIF LTA MLN MSTN NDP NGF NODAL NPPA NPY NRG1 NRG2 NRG3 NRG4 NTF3 NTF4 OXT PDGFA PDGFB POMC PPY
PRKACA PRKACB PRKACG PRKAR1A PRKAR1B PRKAR2A PRKAR2B PRL PRLH PYY RGS1 RGS10 RGS11 RGS12 RGS13 RGS14 RGS16 RGS17 RGS18 RGS19 RGS2 RGS20 RGS3 RGS4 RGS5
RGS6 RGS7 RGS8 RGS9 SCT SHH SMO SST TAC1 TAC3 TGFA TGFB1 TGFB2 TGFB3 THPO TMIGD3 TNF TNFSF10 TRH TSHB TXLNA VEGFA VEGFB VEGFC VEGFD
VIP WNT1 WNT10A WNT10B WNT11 WNT16 WNT2 WNT2B WNT3 WNT3A WNT4 WNT5A WNT5B WNT6 WNT7A WNT7B WNT8A WNT8B WNT9A WNT9B

Pathway: GPCR signaling-cholera toxin
